high preference for an addictive substance
Mus musculus, Mouse Genome Informatics, Mammalian Phenotype annotations of single-gene genotypes

enhanced behavioral response induced by a foreign compound, such as high consumption preference, high induced hyperactivity or stereotypic behavior

Identifier: MP:0012342
Parent terms: is a preference for addictive substance

Genes whose perturbation gives this phenotype (1):
- Taar1 (trace amine-associated receptor 1): Taar1<em1Ejc>/Taar1<em1Ejc> PMID:34512422
